# PLX-4720

Organism: Homo sapiens
Source: Harmonizome dataset DGIdb Drug Targets 2026
Set type: drug
Association: protein-drug associations by data aggregation and curation
Measurement: association by data aggregation

Genes (9):
GNAQ, RAC1, BRAF, MAP2K1, MITF, NRAS, PTEN, KDR, YES1

Link: https://dgidb.org/results?searchType=drug&searchTerms=PLX-4720
